COPII vesicle coat (GO:0030127)
Danio rerio, FishEnrichr library GO Cellular Component 2018

Set type: genes annotated to a Gene Ontology cellular component

Genes (9):
klhl12, pef1, sar1ab, sar1b, sec13, sec23a, sec23b, sec31a, sec31b
